Organism: Homo sapiens
Source: Harmonizome dataset GO Biological Process Annotations 2023
Set type: biological process
Association: gene-biological process associations from curated gene annotations
Measurement: association by literature curation

Genes (17):
- DPM3 (dolichyl-phosphate mannosyltransferase subunit 3, regulatory)
- LARGE2 (LARGE xylosyl- and glucuronyltransferase 2)
- POMGNT2 (protein O-linked mannose N-acetylglucosaminyltransferase 2 (beta 1,4-))
- LARGE1 (LARGE xylosyl- and glucuronyltransferase 1)
- TMTC3 (transmembrane O-mannosyltransferase targeting cadherins 3)
- FKRP (fukutin related protein)
- TMTC4 (transmembrane O-mannosyltransferase targeting cadherins 4)
- TMTC2 (transmembrane O-mannosyltransferase targeting cadherins 2)
- POMT1 (protein O-mannosyltransferase 1)
- DPM2 (dolichyl-phosphate mannosyltransferase subunit 2, regulatory)
- TMTC1 (transmembrane O-mannosyltransferase targeting cadherins 1)
- RXYLT1 (ribitol xylosyltransferase 1)
- B3GNT1
- FKTN (fukutin)
- POMT2 (protein O-mannosyltransferase 2)
- CRPPA (CDP-L-ribitol pyrophosphorylase A)
- DPM1 (dolichyl-phosphate mannosyltransferase subunit 1, catalytic)

Gene set: protein O-linked mannosylation
The transfer of mannose from dolichyl activated mannose to the hydroxyl group of a seryl or threonyl residue of a protein acceptor molecule, to form an O-linked protein-sugar linkage. (Gene Ontology, GO_0035269)
Link: http://amigo.geneontology.org/amigo/term/GO_0035269
